# miR-202-5p

Organism: Homo sapiens
Source: TargetScan Human 7.2
Method: predicted from conserved seed matches in 3' UTRs; 8mer sites are usually the strongest, then 7mer-m8 and 7mer-A1

Predicted targets whose best site is 7mer-a1 (106):
- ACSL3 (acyl-CoA synthetase long chain family member 3)
- ACVR1 (activin A receptor type 1)
- ACVR1B (activin A receptor type 1B)
- AGO3 (argonaute RISC catalytic component 3)
- ALG14 (ALG14 UDP-N-acetylglucosaminyltransferase subunit)
- ANP32E (acidic nuclear phosphoprotein 32 family member E)
- AP1AR (adaptor related protein complex 1 associated regulatory protein)
- APP (amyloid beta precursor protein)
- APPBP2 (amyloid beta precursor protein binding protein 2)
- ATG7 (autophagy related 7)
- ATP6V0A2 (ATPase H+ transporting V0 subunit a2)
- ATXN2 (ataxin 2)
- CBFA2T2 (CBFA2/RUNX1 partner transcriptional co-repressor 2)
- CBL (Cbl proto-oncogene)
- CBX5 (chromobox 5)
- CD28 (CD28 molecule)
- CHP1 (calcineurin like EF-hand protein 1)
- CNIH1 (cornichon family member 1)
- COXFA4 (cytochrome c oxidase associated subunit FA4)
- CPEB3 (cytoplasmic polyadenylation element binding protein 3)
- CREBBP (CREB binding lysine acetyltransferase)
- CREBZF (CREB/ATF bZIP transcription factor)
- CSF1 (colony stimulating factor 1)
- DDI2 (DDI proteasomal shuttling factor 2)
- EAF1 (ELL associated factor 1)
- EIF4E3 (eukaryotic translation initiation factor 4E family member 3)
- ENAH (ENAH actin regulator)
- ENTREP2 (endosomal transmembrane epsin interactor 2)
- EPB41 (erythrocyte membrane protein band 4.1)
- EPC1 (enhancer of polycomb 1)
- ESRP2 (epithelial splicing regulatory protein 2)
- FAM76B (family with sequence similarity 76 member B)
- FOXB1 (forkhead box B1)
- FXR1 (FMR1 autosomal homolog 1)
- GAN (gigaxonin)
- GPBP1L1 (GC-rich promoter binding protein 1 like 1)
- HGF (hepatocyte growth factor)
- HLF (HLF transcription factor, PAR bZIP family member)
- HMGA2-AS1 (HMGA2 antisense RNA 1)
- HOOK3 (hook microtubule tethering protein 3)
- HOXB2 (homeobox B2)
- HOXC11 (homeobox C11)
- INSIG1 (insulin induced gene 1)
- JAKMIP2 (janus kinase and microtubule interacting protein 2)
- JMJD1C (jumonji domain containing 1C)
- KHDRBS2 (KH RNA binding domain containing, signal transduction associated 2)
- KIAA0408 (KIAA0408)
- KLF12 (KLF transcription factor 12)
- KMT5B (lysine methyltransferase 5B)
- KYAT3 (kynurenine aminotransferase 3)
- LDLRAD3 (low density lipoprotein receptor class A domain containing 3)
- LMTK2 (lemur tail kinase 2)
- MAPK6 (mitogen-activated protein kinase 6)
- MEIS2 (Meis homeobox 2)
- MIB1 (MIB E3 ubiquitin protein ligase 1)
- MOB1B (MOB kinase activator 1B)
- MSL1 (MSL complex subunit 1)
- MTCL3 (MTCL family member 3)
- MYO1C (myosin IC)
- NFATC3 (nuclear factor of activated T cells 3)
- OTUD7A (OTU deubiquitinase 7A)
- PAG1 (phosphoprotein membrane anchor with glycosphingolipid microdomains 1)
- PIK3C2B (phosphatidylinositol-4-phosphate 3-kinase catalytic subunit type 2 beta)
- PIK3CB (phosphatidylinositol-4,5-bisphosphate 3-kinase catalytic subunit beta)
- PRMT8 (protein arginine methyltransferase 8)
- PRR12 (proline rich 12)
- PTEN (phosphatase and tensin homolog)
- PTPRG (protein tyrosine phosphatase receptor type G)
- RAB22A (RAB22A, member RAS oncogene family)
- RAP1A (RAP1A, member of RAS oncogene family)
- RASA1 (RAS p21 protein activator 1)
- RASAL2 (RAS protein activator like 2)
- RBM18 (RNA binding motif protein 18)
- RGS3 (regulator of G protein signaling 3)
- RUNX1T1 (RUNX1 partner transcriptional co-repressor 1)
- SAMD4A (sterile alpha motif domain containing 4A)
- SEC16B (SEC16 homolog B, endoplasmic reticulum export factor)
- SLC30A5 (solute carrier family 30 member 5)
- SLC35F5 (solute carrier family 35 member F5)
- SLC49A4 (solute carrier family 49 member 4)
- SMARCC1 (SWI/SNF related BAF chromatin remodeling complex subunit C1)
- SOCS4 (suppressor of cytokine signaling 4)
- SP1 (Sp1 transcription factor)
- SPRED1 (sprouty related EVH1 domain containing 1)
- SPTBN1 (spectrin beta, non-erythrocytic 1)
- SSBP2 (single stranded DNA binding protein 2)
- STAM (signal transducing adaptor molecule)
- STYX (serine/threonine/tyrosine interacting protein)
- TENT5C (terminal nucleotidyltransferase 5C)
- TET3 (tet methylcytosine dioxygenase 3)
- THSD4 (thrombospondin type 1 domain containing 4)
- TRAF3 (TNF receptor associated factor 3)
- TRIM33 (tripartite motif containing 33)
- TRPV2 (transient receptor potential cation channel subfamily V member 2)
- TTC13 (tetratricopeptide repeat domain 13)
- TUBD1 (tubulin delta 1)
- UACA (uveal autoantigen with coiled-coil domains and ankyrin repeats)
- UBN1 (ubinuclein 1)
- USP15 (ubiquitin specific peptidase 15)
- USP8 (ubiquitin specific peptidase 8)
- WDR26 (WD repeat domain 26)
- WDR7 (WD repeat domain 7)
- YAF2 (YY1 associated factor 2)
- ZMYND11 (zinc finger MYND-type containing 11)
- ZNF292 (zinc finger protein 292)
- ZRANB1 (zinc finger RANBP2-type containing 1)

Predicted targets whose best site is 7mer-m8 (50):
ABLIM1, ACVR2A, ALG3, ANKRD52, ARF6, ATPAF1, AZIN1, B3GALNT2, BEND6, C17orf75, CCDC85C, CCNJL, DDA1, EIF4E, FUNDC2, GMEB1, GOLGA3, HNRNPR, HOMER1, IL1RAPL1, IPO9, KCNC3, KDM3A, LRRC40, MED28,
MMGT1, NIPAL3, ONECUT2, PARN, PFN2, PKP4, PSD3, RAPGEF2, RNF2, RPS6KB1, RTKN2, SALL2, SCLY, SCO1, SLC6A6, SMARCD1, SMC1A, SRSF1, TENM3, TOX4, UBE2J1, UBXN7, YTHDF2, ZNF207, ZSCAN29

Predicted targets whose best site is 8mer (120):
ABCD3 ACSL1 ACTN1 AHCYL1 AMOT ARMC10 ASAP1 ASZ1 ATP5F1E ATRN BCL2 BICC1 BICD2 C1GALT1 CBX6 CDC123 CDK14 CNOT2 COIL COX10 CREB1 CREB3L2 CS CSAD CTNND2
CUEDC1 DDR2 DDX3X DNAH17-AS1 DST ECHDC1 ERBIN ESYT3 FADS1 FBXO45 FGF2 FMR1 FRRS1L GGA1 GID8 GIT2 GK5 GLYCTK GOLIM4 GPR155 GRHPR GSKIP GTF3C2 HES5 KIAA1549
KLF13 KMT2A KRAS LBR LHFPL3 LNPK LSAMP LUZP1 MAP2K6 MARCHF1 MARCHF6 MARCKS MATN2 MED1 MED13L MED15 METRNL MLLT1 MSL2 MSRB3 MYO1E MYRF NAA15 NR2F2 NUDCD2
OGT PAN3 PARM1 PCGF2 PCSK9 PDZD8 PIAS1 PIK3CA PLEKHA1 PLEKHF2 PODXL PPP5C PTPN3 RAB29 RBFOX2 RNF11 RNF121 ROCK1 SCARA3 SCN2B SINHCAF SLC38A4 SORCS1 SOX6 SRSF4
STOX2 TANGO2 TARDBP TET1 TGFBR1 TGFBR2 TMEM127 TMEM167A TMPRSS11D TMTC4 TSPAN12 UBE2K USF3 VANGL2 XYLT1 ZFHX4 ZNF652 ZNF704 ZNF804B ZNRF2
